PD218082
Homo sapiens, Probes & Drugs

Targets (5):
- LMNA (lamin A/C): biochemical pActivity 4.8
- POLB (DNA polymerase beta): biochemical pActivity 4.55
- PRMT5 (protein arginine methyltransferase 5): cellular pActivity 4.48
- PTPN11 (protein tyrosine phosphatase non-receptor type 11): biochemical pActivity 6.45
- WDR77 (WD repeat domain 77): cellular pActivity 4.48
